# ARL8B

Organism: Homo sapiens
Source: miEAA, miRTarBase mature

microRNAs (81):
- hsa-miR-455-3p
- hsa-miR-6780a-5p
- hsa-miR-3654
- hsa-miR-378d
- hsa-miR-3661
- hsa-miR-659-3p
- hsa-miR-539-5p
- hsa-miR-219b-3p
- hsa-miR-378e
- hsa-miR-1251-3p
- hsa-miR-4519
- hsa-miR-30c-2-3p
- hsa-miR-485-5p
- hsa-miR-202-3p
- hsa-miR-7106-5p
- hsa-miR-3618
- hsa-miR-631
- hsa-miR-6888-3p
- hsa-miR-98-5p
- hsa-miR-7162-3p
- hsa-miR-378f
- hsa-miR-5589-3p
- hsa-let-7g-5p
- hsa-miR-155-5p
- hsa-miR-6788-5p
- hsa-miR-4458
- hsa-miR-4714-5p
- hsa-miR-4697-3p
- hsa-miR-422a
- hsa-miR-1273h-5p
- hsa-let-7d-5p
- hsa-miR-29b-2-5p
- hsa-miR-4478
- hsa-let-7c-5p
- hsa-miR-4500
- hsa-miR-223-3p
- hsa-miR-6799-5p
- hsa-miR-16-1-3p
- hsa-miR-6785-5p
- hsa-miR-6888-5p
- hsa-miR-761
- hsa-miR-152-3p
- hsa-miR-302f
- hsa-let-7a-5p
- hsa-miR-934
- hsa-miR-3619-5p
- hsa-let-7f-5p
- hsa-miR-214-3p
- hsa-miR-6779-5p
- hsa-miR-3929
- hsa-let-7e-5p
- hsa-miR-30c-1-3p
- hsa-miR-7160-5p
- hsa-miR-6516-5p
- hsa-miR-149-3p
- hsa-miR-378c
- hsa-miR-26b-5p
- hsa-miR-1243
- hsa-miR-378b
- hsa-miR-4728-5p
- hsa-miR-4291
- hsa-miR-9-5p
- hsa-miR-3689c
- hsa-miR-665
- hsa-miR-6883-5p
- hsa-miR-3689b-3p
- hsa-miR-30b-3p
- hsa-miR-148b-3p
- hsa-miR-3120-5p
- hsa-miR-622
- hsa-let-7b-5p
- hsa-let-7i-5p
- hsa-miR-378a-3p
- hsa-miR-4477a
- hsa-miR-148a-3p
- hsa-miR-6884-5p
- hsa-miR-887-5p
- hsa-miR-378i
- hsa-miR-378h
- hsa-miR-3689a-3p
- hsa-miR-890
